# THYN1 (thymocyte nuclear protein 1)

Organism: Homo sapiens
Source: ChEA3 tissue library, retina
Content: genes co-expressed with the factor in samples of this tissue

Co-expressed genes (300):
RPL24 RPL37A NDUFS4 RPL34 ZNF32 RPL35A RPS27A RPL11 ZNF691 RPL32 NDUFS3 RPS13 TMEM216 RPS25 RPL5 RPL30 EIF2B5 EIF3H GTF2B RPS27 SMIM20 PFDN5 NACA RBIS VDAC3
RBM4 CWC15 RPS23 RPL31 RPL7 SS18L2 RPS24 GNPAT RPS12 BRF2 RNF5 AAAS PMPCB ING4 EIF3E ATP5MC2 TBCA POLR2G CLNS1A SYF2 DALRD3 VPS72 OCIAD1 TMEM42 KGD4
ACAD8 ACP1 CAMLG COPZ1 PUS3 LETMD1 PEX11B DXO CCDC167 SRSF8 HARS2 TMEM258 RPS6 RPS20 EIF2A RPL22 METTL18 DGUOK RPL15 CZIB NSA2 COX6C MTX2 RPS7 EIF3M
DIABLO YAE1 TMEM254 PEX5 RPL6 PPOX NARS2 RP11-572P18.1 TOMM6 RPS29 ANAPC13 ZBTB9 RPL10A GPR27 COX16 NPRL2 ESD COX7C CCNB1IP1 EIF3F RPS3A HDAC3 RPL39 SNRPE BOD1
RPL14 RTRAF TMEM128 PRUNE1 PPP2R3C PLGRKT APEX1 GALT RP11-468E2.1 CHMP5 THAP12 UQCC6 RP11-111K18.1 RPL23 RP11-281O15.7 TMA7 BRK1 DYNLT1 ZMAT2 ATP6V1G1 RAMAC MRPS31 EBAG9 ADH5 NDUFS5
CREB3L4 SLC35A1 MAD2L1BP SF3B6 RPS8 ATP5PB PAN2 TTC4 ALKBH1 TAF7 RPL21 TOMM20 BNIP1 GSTA4 NTAQ1 ARV1 MED7 RPL7A TIMM9 IL11RA COQ5 SDHAF3 FAM241B SURF1 ZNF212
GCSHP5 SLC25A38 RBP1 POLR1H TMCO1 RPA2 ERH CFDP1 CLYBL PIGF YEATS4 VPS52 PSMB1 RP11-163E9.2 RPL41 TBPL1 PSMB7 TMEM69 DRAM2 ATP5MJ SMIM19 SLC37A4 MRPS21 MORN2 ZNF322
NIPSNAP2 RWDD3 C1orf50 USP21 RPL23AP49 BTF3 RXRB BCS1L TMEM60 ACRBP MAGOH KRABD1 TAF11 RP11-949J7.8 COX7A2 RPS15A TIMM8B RPL36A SUCLG1 HSBP1 CETN3 RP11-408P14.1 RPL27A COX7A2L ZKSCAN4
RPL17 ATP5MG PARL WDR6 SETDB1 VTA1 SEC61G VIPAS39 LYSET EEF1G ACTR10 AARSD1 ZNF410 IFT43 RPS18 GABARAP COMMD6 ELP1 ANKRA2 LDHB NDUFA10 NDUFAF4 RFESD DYNLT2B FMC1
HADH CDK3 AGER ORC3 ZSCAN21 UFC1 MRPS18C GLT8D1 ASTE1 ALG5 IFT52 RSPH9 UBE2R2 MTERF3 MRPS33 DTX3 PFDN6 FASTKD2 UBE2D2 POLR2K TMX2 RPS11 WASH6P DCTN6 COMMD2
POT1 COPS5 COMMD3 NFU1 CTD-2369P2.12 INTS9 ATP5MC3 GPANK1 MRPL47 MRPL32 MYL6B AP4M1 RP9 CDC26 HPF1 HDDC2 NUDT2 MRPS9 RING1 BZW2 ZSCAN26 METTL9 GDI2 DYNLL1 RPL26
RNF139 TCP1 AASDHPPT ARL14EP RP11-168A11.4 PDIA2 ACTL6A MAGEH1 RWDD2A RPL27 BTF3L4P2 FAHD2B RPL10 EAPP ARMH1 RBM4B ZBTB5 PMS2P1 STX18 GCK SKP1 ZNF512 CCDC28A DELE1 SVBP
